# GBX1 (gastrulation brain homeobox 1)

Organism: Homo sapiens
Source: ChEA3 tissue library, urinary
Content: genes co-expressed with the factor in samples of this tissue

Co-expressed genes (300):
NKX2-5, LBX1, CDC25A, RNF40, DLX4, NT5C3B, GATA4, DPYSL5, DHFR, CDX2, PARP1, NKX3-2, ZNF689, PITX3, BARHL2, MCM2, RAC3, DIRAS1, FZD9, EN2, SP9, MPP2, HOXD13, GEMIN4, CHAF1A,
CDT1, LHX2, CERS1, BRSK2, NEUROG2, NPAS1, NCAPD3, SLAIN1, REEP2, PDXP, JPH3, RADX, RFC5, ZNF768, CDC45, MCM10, SSRP1, LINC02693, UBE2O, SPINK2, RFC2, IGF2BP1, HAND1, GLO1, DHX30,
SYT3, NCAPH, C1QBP, MAZ, GRK6, TCOF1, ENTREP3, MDC1, SCML2, ARHGDIG, KHSRP, USP39, RPA2, COPS3, POU4F1, MCM7, FEN1, CKB, INTS14, PRC1, EXO1, BIRC5, MCM3, CDC7, PPP5C,
CCT7, NUP133, GMNN, RAD54L, EFTUD2, TIPIN, RIMS4, SENP3, DEAF1, DLX2, NUP205, MCM6, CDC6, NKX2-8, UBE2S, SNCB, RPS2, SMOC1, SNAP47, RCC1, MTHFD1, RNASEH2A, PFAS, ESPL1, TAF5,
FOXG1, POLA2, CBX2, TRAP1, DPF1, TARS2, XRCC6, TIMELESS, WNT10B, NKRF, PRMT5, CENPV, EEF2, SNRPB, ADAM11, CTPS1, MYBL2, HDHD5, CILP2, SLC35F1, SIX1, NOC2L, RBBP7, DTL, PCGF6,
ABT1, EDC3, NCAPD2, NABP2, GATA6, SETD1A, DNAAF5, PTF1A, POLD1, PUSL1, BLM, CCT3, TOP3A, VAX2, SLIT2, BCOR, RDM1, RRM1, HIRIP3, ELOVL4, AGBL5, NME4, EPOP, RADIL, TCP1,
RANBP1, NAA10, FARSA, TIGD3, ISL2, ORC1, EIF4A3, CENPU, HROB, POLR3A, TEDC2, WRAP73, FANCI, CSNK1E, FBL, KPNB1, DARS2, MRPL37, FTLP12, MPI, RP11-251G23.2, CDK16, MCMBP, PAGR1, SMC1A,
DLX1, AMOT, MCM4, CDC23, LMNB1, FBXO5, PRRT4, AURKB, SNRPA1, HIC2, HTR6, LIN9, AGK, HMX3, AARS2, GTF3C1, SLC10A4, XRCC3, ALX4, GINS2, VGLL2, PELP1, PPM1E, TRIP13, CRYGD,
MLST8, UNG, DCLRE1B, BYSL, HEY1, RNF138, ZWINT, LBR, PAICS, TOMM40, NDC1, RPA1, CFAP119, PLK1, CCT4, TEX36, NVL, ESS2, C9orf40, SFXN1, ALYREF, MRPL12, CSPG5, SAE1, PCDH19,
DNMT1, PAX3, GTPBP3, CDCA5, TUBG1, KIF7, YDJC, UHRF1, NOLC1, SNRNP40, DMRTA2, BORA, KLHDC3, PPP4C, KCNC1, DHX40P1, PIP5K1A, KIF11, ENO1, GLA, NONO, CDC25C, BLMH, ACLY, DHX37,
MYBBP1A, NCAPG, KCNB2, CKAP2, NT5C1A, GNAZ, KATNA1, LHX8, CIAO1, SUPT16H, SLC6A15, ASF1B, MAD2L1, PLS3, MED24, FOXB1, CCDC140, FKBPL, GTF3C5, DNAAF3, USP1, CCDC117, FOXRED2, FRAT2, NOP14,
TAF5L, NCAPG2, TRIM9, NUP62CL, KATNB1, NOP2, CAND2, ALKBH5, TICRR, DCTPP1, RPRD1A, STIP1, HMX1, ABCF2, HIRA, PPP1R8, HDDC3, MCM5, UTF1, MZT1, ARRB2, THOP1, PRPF8, POLE, DEPDC1
